Set: Abnormal Energy Homeostasis MP:0005448
Species: Mus musculus
Database: Enrichr library MGI Mammalian Phenotype Level 4 2024
Set type: genes associated with a phenotype
Resource: http://www.informatics.jax.org/

Genes (16):
Adipoq, Arrdc3, Ffar3, Foxp2, Hmga2, Hnf1a, Irs2, Mc3r, Negr1, Neu2, Nr2c2, Otp, Sik3, Sim1, Slc25a25, Ubb
